Structure: furrow canal
Species: Drosophila melanogaster
Database: Alliance of Genome Resources curated wild-type expression
Description: Stable infoldings of plasma membrane, rich in the cytoskeletal proteins F-actin and myosin II, present at the leading edge of membrane invagination during cellularization.
Identifier: FBbt:00005429
Parent terms: is a cell component; part of stage 5 embryo

Genes expressed here (14):
- slam (slow as molasses): (embryonic cycle 14, in situ reporter) PMID:11970893; (embryonic stage 4, RNA in situ) PMID:29206227; 3 more
- arm (armadillo): (embryonic stage 5, immunohistochemistry) PMID:14736750
- dunk (disrupted underground network): (embryonic stage, immunohistochemistry) PMID:27226317
- Src64B (Src oncogene at 64B): (embryonic stage 5, immunohistochemistry) PMID:14736750
- dlt (discs lost): (embryonic cycle 14, immunohistochemistry) PMID:11970893
- Patj (patj): (embryonic stage 4, immunohistochemistry) PMID:23128243; (embryonic stage 5, immunohistochemistry) PMID:23128243
- scra (scraps): (embryonic stage 5, immunohistochemistry) PMID:20122915; (embryonic stage 5, immunohistochemistry) PMID:14736750
- bnk (bottleneck): (embryonic stage 5, immunohistochemistry) PMID:14736750
- Amph (Amphiphysin): (embryonic stage 4, immunohistochemistry) PMID:11748137; (embryonic stage 3, immunohistochemistry) PMID:11748137
- Btk (Bruton tyrosine kinase): (embryonic stage 5, immunohistochemistry) PMID:14736750
- pnut (peanut): (embryonic stage 5, immunohistochemistry) PMID:20122915
- fliI (flightless I): (embryonic stage 5, immunohistochemistry) PMID:10947868; (embryonic stage 4, immunohistochemistry) PMID:10947868
- bif (bifocal): (embryonic stage 4, immunohistochemistry) PMID:11748137; (embryonic stage 3, immunohistochemistry) PMID:11748137
- Dg (Dystroglycan): (embryonic stage 5, immunohistochemistry) PMID:18820475
